Relations of Homo sapiens INHBE in MSigDB transcription factor motif sets, through Pathway Commons

INHBE has its expression controlled by GATA1; MAZ; PAX4; TAL1; TCF3.